# positive regulation of chromatin organization

Organism: Rattus norvegicus
Source: Gene Ontology annotations
Aspect: biological process
Evidence codes: ISO sequence orthology

Any process that activates or increases the frequency, rate or extent of chromatin organization.

Genes annotated directly (1):
- Tal1 (TAL bHLH transcription factor 1, erythroid differentiation factor): involved in, ISO

Further genes annotated to more specific terms (2):
- Tpr (translocated promoter region, nuclear basket protein)
- Cdk2 (cyclin dependent kinase 2)

Identifier: GO:1905269
Synonyms: positive regulation of chromatin organisation; positive regulation of establishment or maintenance of chromatin architecture; up regulation of chromatin organisation; up regulation of chromatin organization; up regulation of establishment or maintenance of chromatin architecture; up-regulation of chromatin organisation
Parent terms: is a regulation of chromatin organization; is a positive regulation of chromosome organization
Regulates: positively regulates chromatin organization
Child terms with annotated genes: positive regulation of heterochromatin organization (2)
